caudal hemivertebra
Mus musculus, Mouse Genome Informatics, Mammalian Phenotype annotations of single-gene genotypes

a congenital malformation of the caudal vertebrae in which only half of the vertebral body develops

Identifier: MP:0008833
Parent terms: is a abnormal caudal vertebrae morphology; is a hemivertebra

Genes whose perturbation gives this phenotype (2):
- Npr3 (natriuretic peptide receptor 3): Npr3<skm1>/Npr3<skm1> PMID:23979929
- Knk: Knk/Knk<+> PMID:19877283
